Organism: Rattus norvegicus
Source: Alliance of Genome Resources disease annotations
Evidence codes: IEA electronic annotation

Associated genes (1):
- Rarb (retinoic acid receptor, beta): implicated via orthology, IEA based on RARB (Hsa)

Disease: syndromic microphthalmia 12
A syndromic microphthalmia characterized by bilateral microphthalmia, pulmonary hypoplasia, and diaphragmatic hernia that has material basis in compound heterozygous or heterozygous mutation in the RARB gene on chromosome 3p24.2.
Identifier: DOID:0111800
Synonyms: MCOPS12; microphthalmia with or without pulmonary hypoplasia, diaphragmatic hernia, and/or cardiac defects
Parent terms: is a autosomal genetic disease; is a syndromic microphthalmia
